GO term: N-terminal protein amino acid methylation
Species: Nakaseomyces glabratus CBS 138
Database: Gene Ontology annotations
Description: The methylation of the N-terminal amino acid of a protein.
Identifier: GO:0006480
Parent terms: is a protein methylation; is a N-terminal protein amino acid modification
Aspect: biological process
Evidence codes: IEA electronic annotation

Genes annotated directly (1):
- CAGL0I09240g: acts upstream of or within, IEA
